Transcription factor: ZNF397 (zinc finger protein 397)
Species: Homo sapiens
Database: ChEA3 tissue library, brain
Content: genes co-expressed with the factor in samples of this tissue

Co-expressed genes (300):
HNRNPA1P54, CFAP251, ZNF26, ZNG1C, TGIF2LY, CHST12, SAG, ZNF121, SHOX, CYP3A5, SCIN, IKZF3, USP8, MARVELD2, PPM1N, PDE11A, PGBD4, RP11-38O23.4, GBP1P1, MACC1, PAN3, DNASE1, TRIM72, TNRC6B, RP11-484L7.1,
GDPGP1, ZNF665, KCNK6, ZBTB8B, CA5A, SLC25A45, CCDC122, SCYL3, PARD6B, RP11-124L9.2, SLC4A1, TMEM212, RPL26P3, REXO1L1P, PCDHGA10, ZNF506, CYSLTR1, RPS15AP32, ADAMTSL3, C5AR2, BTBD7P1, PCDHB1, PDCD6IPP2, ZNF891, STAG3L2,
MYLK3, ZNF333, NANOG, LIPH, SLC2A4, C4orf36, ZC3H11D, HTN1, RP11-591L14.2, ZNF493, ZNF268, SPATA17, TCAF2, ZNF688, LRRC69, ASB3, MAB21L3, ZNF793, PLEKHA3, SPN, MDM4, SRGAP1, PPARA, SPINK9, BAZ2B,
DNMT3A, ZC3H8, OLA1P3, ORC6, SIX3, TNFSF13B, ZNF738, TRAPPC3L, HTN3, CHST5, TCF23, PGM5P2, NABP1, AC000367.1, ZNF557, ARHGAP15, HLA-DQA1, GGT6, FABP2, INMT, SP100, PTGIR, GBP4, NIBAN3, KLRD1,
ZBTB20, ZNF426, MARCKSL1P2, RP11-307A17.2, KAT7, RASEF, FAM228B, GRAMD4P3, RP5-994D16.11, ANKRD36C, SACK1F, RP11-323A7.1, RP11-526A4.1, ZNF556, TRA2A, C2orf81, RHD, ZBTB8A, GCNT3, TLCD2, TMEM182, TOGARAM2, UGT2A1, RPSAP48, GPR35,
PDE6A, WDPCP, SLFN12L, SLC3A1, CRX, RP11-386I23.1, CMB9-22P13.1, APOBEC3D, RBM22P2, RPS6KA6, FFAR2, RP1-76C18.1, SPIB, RP11-642E20.2, SYT14, ZNF431, TRIM38, TBC1D8B, DDX50P1, SULT1B1, TTC39C, ALG14, KIN, CNR2, MPV17L,
MTHFD2P1, RP11-153M7.3, CSPG4P12, RP11-111M22.2, PKD1L2, KCNJ15, FBXO48, MEFV, TRIM73, IBA57, ZNF554, EMP2, ZNF713, VRK3, CEP43, AC073065.3, FOXP1, RNF168, TMEM236, SH2D3A, CFAP69, LRCH3, KLRK1, KCNE4, MSR1,
TMEM252, ARX, ANKRD36B, AMD1P4, FRK, SPAG11B, POLR2J3, RP5-1000K24.2, NUGGC, HCAR1, SLC13A5, PCDHA4, RP11-175B9.2, IRAK1BP1, ATAD3C, ME2, PARP15, AGO3, TRAPPC2, BMPR1B, SFT2D2, MORC4, RP1-172B20.6, ZNF286A, RPAP2,
GSG1, LMOD3, FCAR, FEM1A, SLC35A3, PIAS2, NPM1P40, NPFFR1, CCDC171, SLC25A37, CCDC90B, ZBTB25, ZNF300P1, TNFRSF9, SLC25A48, CNKSR3, KLLN, HTRA4, SBNO1, FAM221A, RP11-10O17.1, ASTN2, STK3, KIR3DX1, NAALADL2,
APOOL, MRPS17P1, RP11-15G8.1, GSTO2, RP11-551L14.4, KYNU, ACSM2A, ZNG1E, CTD-2062F14.2, RO60, NXNL2, TPH2, RP11-749H20.3, HERC2P8, TOR1AIP2, SPATA6L, LCLAT1, FSIP2, SREK1, CD3G, RP11-229P13.2, HERC2P5, RP11-404E12.1, MLLT3, MIX23,
METTL21A, GTF2IP7, INTU, XPNPEP3, AICDA, PHC3, GM2AP1, IZUMO2, USP3, CASP10, HELB, SLX4IP, MEIOC, MYO3B, PTBP2, ANKRD36, SENP7, ZNF326, RPS6KA5, WTAP, ZNF101, SLC25A16, ZSWIM1, SEC14L6, TBC1D32,
CTD-2535P7.2, ZNF383, RP11-154D6.2, RDH16, USHBP1, CLEC7A, PAAF1, MIXL1, CDIN1, SHISAL2A, RSKR, C1QBPP1, CD226, EYS, RP11-304C12.4, ZNF662, TMEM45A, CYP1A2, LDHAL6CP, RP11-665E10.3, MIPOL1, SDCCAG8, RASGRP3, ALPK1, RP11-646I6.3
